Organism: Candida albicans SC5314
Source: Gene Ontology annotations
Aspect: molecular function
Evidence codes: IDA direct assay

Genes annotated directly (1):
- HGT12 (Hgt12p): enables, IDA PMID:17573928

GO term: mannose transmembrane transporter activity
Enables the transfer of mannose from one side of a membrane to the other. Mannose is the aldohexose manno-hexose, the C-2 epimer of glucose. The D-(+)-form is widely distributed in mannans and hemicelluloses and is of major importance in the core oligosaccharide of N-linked oligosaccharides of glycoproteins.
Identifier: GO:0015578
Synonyms: mannose permease activity
Parent terms: is a hexose transmembrane transporter activity
